positive regulation of neuromuscular synaptic transmission
Homo sapiens, Gene Ontology annotations

Any process that activates or increases the frequency, rate or extent of neuromuscular synaptic transmission.

Identifier: GO:1900075
Parent terms: is a positive regulation of synaptic transmission; is a regulation of neuromuscular synaptic transmission
Regulates: positively regulates neuromuscular synaptic transmission
Aspect: biological process
Evidence codes: IBA biological aspect of ancestor; IEA electronic annotation; NAS non-traceable author statement

Genes annotated directly (3):
- NLGN1 (neuroligin 1): involved in, NAS PMID:28194405
- NRXN1 (neurexin 1): involved in, NAS PMID:28194405
- RAPSN (receptor associated protein of the synapse): involved in, IBA; IEA

Complexes and other annotated entities (1):
- NLGN1(+SSA+SSB) - NRXN1-beta(-SS4) complex: involved in, NAS PMID:28194405
